Transcription factor: CREBBP (CREB binding lysine acetyltransferase)
Organism: Homo sapiens
Source: TFLink, small- and large-scale evidence (part 3 of 4)

Targets, continued:
CRYBB2, DSCR4, MYL5, IFT80, ANXA7, GALNT11, DBI, RBM38, CCAR1, IKBKB, P2RY8, CBX2, DDX53, CD28, RNF170, ZFP2, BCL2L11, RAB27A, TMEM200B, PCYOX1, C12orf76, FADS2, SLC7A9, SECISBP2, TMEM79,
GPCPD1, SOX7, LMO3, INTS10, CBX8, SARDH, LNX1, METRNL, MNT, HYPK, RNF215, MLX, BKGD, MME, PTCD1, REC114, PEMT, MACO1, MINDY4B, LRSAM1, MS4A18, CCDC85C, PEX16, CNOT6L, HSF2BP,
MAT1A, CROT, TFR2, TMEM192, FKBP9, CDK11A, GLT8D1, PARP14, TM7SF3, FBXO11, LRRC40, VAC14, TRIP4, QSER1, CENPH, VDAC3, RAB5B, TMOD3, ZNF69, NEK11, NSMCE2, CFAP20, CMYA5, TPSAB1, RPS3,
BLVRB, LILRB2, GAB1, OASL, ZC3H15, PHTF1, PRR36, KLC1, GIN1, CNIH1, CCNT1, PHF3, ETFB, NDRG2, FAM53B, RBPJ, SPRR2A, ZNF184, MACROD1, SLFN13, B9D1, LSM14A, KCNH8, MAP3K10, CAMK2N2,
ZNF888, ATP2B1, BTBD9, TIGIT, SLC35A2, TCEA1, GDAP2, MROH5, CTNNB1, RFNG, NMBR, GBA1, HHLA2, PEX39, MAN2A2, DCAF13, ZBTB7A, ADGRG4, MTRNR2L12, INS-IGF2, ZIM2, MOCS3, UNC79, EP300, POLR3C,
F11R, ULK2, TPM2, ZNF623, ZNF155, OSBPL8, PPP4R1, C5, IGFBP4, DTWD2, MYZAP, PRKCI, BAIAP2, SUSD6, LILRA1, PHOSPHO1, PRMT6, ESR1, PSMB4, PPP1CB, SYT5, EID2B, TP53I13, DAAM1, CERK,
WDR19, TMEM98, MBNL3, KIF3B, NCSTN, B2M, OXR1, DHX37, ST3GAL3, NUP133, HEATR5B, PLEKHF1, TRAV36DV7, GMEB2, TMEM26, LRRC57, FAM13B, ZEB1, HNRNPA2B1, GBP3, SUSD2, ZNF772, RBM47, LSM7, NCLN,
TFEC, OAS2, IGKV5-2, FANCB, EFNA4, ZNF217, DOCK4, GAS7, SPMIP1, VIM, CFAP100, MAGOHB, BAK1, NCOR2, KYAT1, TTC17, PISD, NR3C1, CHST10, DAND5, APOBR, NFE2, NEK10, TM4SF4, CDCA8,
RPL15, PSPC1, MC3R, GCLM, TMEM191C, TBC1D8, RIN3, TIMM17A, PRAG1, FOXF1, CDC25C, SAMD12, EPGN, IFI30, PCBP3, ANO7, PARD6A, ARID4B, IGSF11, ZNF804B, ERFL, LMNB1, ARHGEF16, PRDM5, DPP7,
TTC8, DNAI7, DMGDH, TRAJ42, TEN1, DCTN1, BOD1L1, ZNF793, MAPKAPK2, CLPTM1L, CMTM7, MARK1, SNX7, UPRT, PAGE3, TREM1, COQ10A, STXBP3, POLR1A, TIMM17B, UEVLD, MTARC2, ARHGEF12, KAT5, NDUFV2,
HEXIM2, TSPAN19, SRPRA, ETS2, TUBGCP3, EPHB3, ATAD2B, POLDIP2, NAPEPLD, UNC5CL, CSTA, PIAS4, AMER3, ZNF292, RHBDD3, ASB4, ARHGAP30, LONRF1, RNASE4, ODAPH, TMEM242, SNX19, PIM1, TRAIP, SLC35E4,
PLBD2, DARS2, ECE1, MCRIP2, SLC25A15, CCP110, HCLS1, FXYD5, PPP1R16A, FJX1, MAP2, RPS10, EIF1, ZZZ3, ODAD1, BICRAL, USHBP1, SLC27A2, SLC39A8, TMEM158, SYT7, CANX, SLC19A1, AREG, SLC31A1,
EIF4E, MADD, SDC1, CFAP119, AEN, HSPA12A, NUDT4B, TMEM210, THRAP3, TXNL1, APPL2, PTK7, AHNAK2, DAPK3, HIVEP3, SH3BP5L, TBL2, CES2, AP4E1, SYT17, CCDC137, IFFO1, OSCP1, CLDN23, TOMM22,
AMN1, OSGIN2, CD300LG, C8orf88, USP39, OSBPL7, ALG5, MS4A7, SNX25, CALCOCO2, RIF1, GSDME, SEC16A, MRPL41, STOM, E2F2, PUM3, CXCL12, CD69, CABIN1, AP3S2, VMA21, CCR3, DICER1, ZNF441,
CYTH1, CFAP91, CNKSR2, MRPS10, FXYD3, DYNLT4, PIGF, COX17, RPAIN, PYGO2, BIRC6, ZC3H14, TAFA2, TSLIG3B, NRP1, CNPY2, RANGAP1, CC2D1B, NMT2, KCTD1, TGIF2-RAB5IF, RASL11B, ACSF2, TMEM150C, ZNF260,
ANKRD11, OLIG2, TIMP1, SENP6, CEP162, CREBZF, C1QBP, B4GALT1, RPL36A-HNRNPH2, GNPTAB, BSG, CES1, EMC1, HK2, CYB561A3, ZNF790, CMTM3, HS6ST2, NRIP1, RHEB, CFAP97D1, BRD2, CHMP1B, RHBDF1, SUZ12,
CR1, PIGQ, RRBP1, ACADS, SSBP1, SNRNP35, BNIP3L, IRF6, ANKRD40CL, SDR9C7, STYK1, SIK3, TMA16, CCNT2, TOPORS, CTSB, SIN3A, DHX34, MAGI2, PBOV1, IL7, VPS4B, TMEM154, PGM2, STK32B,
KLHDC9, ASCC2, MAP3K2, DHX58, PSD, CPNE1, ATG13, FGD2, TLK2, TPST1, P3H4, SLC9A5, SLCO4C1, ELP4, ABCB6, METTL16, DOCK10, MLLT3, ZNF74, ALDH2, CCDC57, SLC12A5, NDUFS1, SLC26A11, ZNF586,
ACOX1, CCND1, AP1S2, C2CD2, ADAM10, CCNF, MAP1S, PHLDB1, MAPRE1, CIBAR2, COQ5, RXRB, PLAUR, SSTR2, RND3, SERAC1, MYOM2, NAB1, DENR, FUT4, CNOT4, TAF1B, GNPNAT1, BNIPL, TRA2A,
TGFA, SCAMP2, IGLC2, PNPLA8, CCDC121, PNN, GRIK4, EIF4G1, IFT22, C4orf51, TMEM87B, NPW, SLC19A4P, RGL2, SFT2D1, FLRT3, NDUFAF4, AMT, CCL4L1, TNNI2, ZNF354C, TMEM272, LRRTM2, GPRIN1, PPM1A,
SERBP1, YAE1, DOLPP1, CEP89, CABLES1, PGRMC2, RARB, UBALD1, PIP5K1B, GOLT1A, KHNYN, LTBP2, SPTLC2, SOWAHA, GOT1, METTL3, ZNF224, SPTSSA, AZI2, GPHN, RIPOR3, DYNLL2, SERPINB8, MMP11, MYH9,
SAMSN1, HSD11B1, S100A6, RARG, F2RL1, RBP5, ZNF300, AIDA, GFUS, NDUFB10, SMIM20, SETD9, RNF8, SKA1, CEP63, TMEM33, EML1, VPS45, IGLV9-49, RUNX3, IARS2, SACK1A, NEK9, PPP1R35, KIF17,
ARFGAP1, TANK, AIF1L, PEX6, EXOSC2, CENPP, RAB34, CHODL, ARPIN, TDRKH, WDR44, SMG5, HERPUD1, RALGPS2, IER2, DEPDC7, FURIN, AHCTF1, GPR34, RBM25, CALHM3, SON, CCT6A, SACK1D, SNTB2,
GRB2, NOS3, LTB4R2, LCE4A, MAZ, SMARCD3, KCTD16, SERPINB1, FBXO3, LRRN4, TRUB2, MARCHF3, TNIP3, PRKAR1A, RUBCN, NCOA7, DTNB, RAB8A, UBLCP1, C5orf63, YTHDF1, AAGAB, RAB5C, LIMS1, ARHGAP5,
ISLR2, GYG2, ABCD1, NIPAL1, UAP1, CCDC88B, DNAJB5, UBE2D2, CCNDBP1, NAA30, TRERF1, AGAP1, STIMATE-MUSTN1, GK5, ADARB1, ZCWPW1, MOGAT3, BRPF3, SLC25A24, SMG9, CD53, DCTN6, ZNF493, GAN, ZP1,
TEX261, TTLL6, SERINC4, GTF2F1, MROH6, AAK1, TCF15, FKBP8, CGAS, FHL1, MORF4L2, PMFBP1, KCNQ1, GNLY, ZNF236, ARL4A, PLCD3, IGKV3D-7, PDZK1, TADA1, MYO1F, USP40, SUPT5H, PCCA, BIRC5,
SNX10, WBP4, SMURF1, USP22, NDUFS2, TMTC3, ASIC3, HMGN2, POU6F2, RSAD1, NOCT, LBH, CCN2, TRBV29-1, KCTD10, ARHGAP25, TTF1, AHSA1, DDX21, TTPAL, MYH10, ZNF629, ABCC10, MYO18A, PXMP2,
SGF29, CAPN6, SURF1, RAD50, SMIM15, ST6GALNAC6, GTF2F2, RNFT1, CREB3L4, ZNF284, FOSL1, SHLD2, RECQL4, L2HGDH, DTX3L, ZNF398, PIPOX, SNRPA, NSMF, NME5, DPY19L4, IGLV11-55, ACBD6, CRIPT, MED13L,
USP16, IMP4, FSIP1, NRDE2, DNAJC25-GNG10, HDDC3, NECTIN1, TRAPPC12, ST8SIA4, GRM6, CEP135, ALKAL2, SPRED3, EZH2, ADPRS, YIPF7, AMER1, FCHSD1, GPER1, KIF18B, FNDC10, PPP1R1B, CD47, CCDC59, ZNF416,
CHKA, HAUS4, POLM, PPP2R3C, RAD21, PIK3C2B, ZFYVE1, SUSD1, HIC1, RPL29, WDR54, TLR6, COX14, DDX59, SH3BGR, SLC14A1, CPNE4, PLPP1, STX16-NPEPL1, VAV1, SLC44A1, WFDC1, TBX15, NEURL2, MTCH2,
MROH1, RBBP8NL, KRT4, C1orf21, PIGS, KCNQ2, GALNT4, TRPM4, RMC1, DORIP1, CYP46A1, S1PR1, TMEM123, TMEM52, PLCXD2, GLOD5, MED17, SHISA8, NUDT14, PSMD7, PRRX1, KIF2A, RASGRP2, GALC, ZC3HAV1L,
PPP2CA, B3GLCT, UBE2N, SGSM1, DPPA4, HPCAL1, MYCL, PLXNB3, JUN, FCRL5, CDC45, LARS2, PRKCQ, DMAP1, CPLX3, PGD, ZNF174, ACTB, LY6D, TEX22, CYFIP2, NELFCD, SLC35H1, TYW1, CTF1,
ACOT8, NEIL2, EHMT2, PIR, DSN1, MMP25, CHEK1, EPHA10, LFNG, AFAP1, PHKA1, ZBTB21, MAP3K21, CKMT2, STARD4, METAP2, BORCS7-ASMT, PIGZ, FASTKD4, TOE1, ATF7, SYTL2, RRAS2, SPATA12, ARK2N,
RTN4, RSBN1, GOSR1, NHLRC3, NGDN, MDC1, GLIPR1L2, TMEM82, ZBTB35, IL24, DOK3, KDM5D, CXCR3, EIF4G3, MED4, IL1RAP, ITM2B, CKLF-CMTM1, TM6SF2, DHX16, IKZF5, SCARB2, PACRGL, CEACAM6, EFCC1,
BNIP1, ATXN7, R3HDM2, CD38, SDCCAG8, PSENEN, FBXO15, PLEKHB2, OPHN1, H3-3A, POLR3B, ACAD10, RBX1, HPSE2, MICOS10, LPXN, ANKAR, SLC25A10, MRPS5, DNMT3B, RNF40, TM9SF3, CAMK1D, PRKAR2A, RANGRF,
PLA2G4D, ZRANB3, KIF15, RHOT1, LGALS3BP, THOC6, PSMC3, MTMR9, CKLF, STIM1, TSR3, CHST7, SLC6A5, DYRK1B, RXFP1, LRRC46, FGF11, KCNN1, SLC2A5, FBXL4, EFCAB14, GRK6, COX20, VARS1, PRC1,
ANKLE2, DNAH7, GFRA1, SRARP, IMPDH1, PGAP1, GNG5, MRPS11, CHD6, TIGD6, IFNL1, ABCC4, FBXL9P, ATRNL1, CBX3, HSPA1A, SLC39A13, PABIR3, TSHR, TMIGD3, GPRIN3, SOCS1, OPRL1, TREML2, PTGS1,
ZCCHC9, GPRC5C, NOVA2, TRAV18, SNU13, YTHDC2, ZNRF1, ADAMTSL4, GATD1, OTUD3, CFAP57, LRRC26, CDK20, TRDC, CPVL, GALNT13, DCPH1, GNAO1, TOR4A, HNRNPAB, AUTS2, BORCS7, PLSCR4, NDUFB5, NEURL4,
ZNF543, DLGAP4, FAM222A, ARHGDIA, DUSP6, PPP1R14D, REG4, SNUPN, APOOL, GPBP1L1, SMPD4, ZNF549, CELF5, TLDC2, INTS9, GAS2L2, DHX35, NCAPH2, PPIL6, TENT4A, STAU2, CD200, MYCBP2, DPM1, WDR90,
PEX7, POMGNT1, YBX2, LDLR, LYPLA1, GPR15, KCNAB3, FADS1, EBNA1BP2, WDR25, DNAAF5, PAK2, NR2F6, PCDHB2, APBB1, SMIM13, CBX7, XPO5, SPAG5, PAXIP1, PDZRN4, HSPD1, VPS72, UGCG, PEX13,
IL6ST, SUN2, MDS2, NARF, SKP2, SLC39A11, DUS1L, PNPLA6, GGPS1, HAS2, GGT7, ST6GAL1, LEAP2, IFT74, PRRC2C, TIMM13, BCL7B, ALKBH5, BSCL2, TOLLIP, MCAT, PLXDC1, LRCH3, OXSR1, CD72,
ZNF385A, DNAAF3, TNFSF4, ZNF684, PODXL, CCNC, SSR2, DNAJC13, ALDH1L2, MAP7D2, MED25, DET1, EFTUD2, GABRB3, USP13, RIC8A, SLCO4A1, CASC3, BIVM, ASXL2, EDNRA, SLC12A1, HSP90AA1, ATP5F1EP2, ATMIN,
RNF225, RALB, TUBA1C, SYTL1, UBALD2, TNFAIP6, CXCR6, SULT6B1, RABGGTB, SWAP70, CDHR4, ZNF527, TPRKB, BLTP3B, TSPYL5, ULBP1, ITGAL, RHBDD2, NSD1, UQCC2, PSMC4, ZNF580, AARD, BCL2L13, CDC42EP5,
TKTL2, BNC2, ANAPC11, TBC1D23, ZBED8L, ALG13, BTRC, FABP6, DEXI, SETD6, LDB1, GATAD2B, PCNP, CCDC194, HRH1, SPATA21, WDPCP, TCEANC2, TBPL1, DNAH10, CCDC171, TET3, STX10, PASK, TLE6,
GPR37L1, SIRT1, DOLK, CEP85L, RELCH, BDH2, VSIG10, SLC26A1, SUCO, VASH2, PSTK, ZNF613, PALM2AKAP2, PRKCA, SIDT2, TMEM128, ST6GALNAC4, LIMCH1, TRPM6, DIDO1, PIGG, SCAMP5, MRGBP, EPHB4, ABI1,
ENTPD7, SETBP1, KCNIP4, SLTM, LYST, COPS8, BTF3, BSX, RBM15B, CST11, USP31, PWWP2A, SH2B1, PTCD3, USP25, BRI3, SRP9, ADGRA3, KCNN4, NIPBL, ABHD4, RBBP9, WFDC13, SH2D3A, PPP1R36,
PDCD2, BROX, TENM4, RAB3GAP1, NYNRIN, CX3CL1, NCOA3, NDUFB3, TGFBRAP1, MANBAL, ZCCHC4, ACP1, IDH3B, CDH1, BLTP2, SHISA9, OLR1, KRT13, CAPN10, ONECUT1, PRDX5, FTMT, PROKR1, C2CD3, MSX2,
PRKCZ, LY96, SLC30A10, AMN, OXTR, ATF6B, TIMM23B, UBE2E2, ATG16L2, ZNF227, EGFL7, TNIP1, ARID2, ANKRD36C, BMPR2, ENTREP3, TMEM14C, SSRP1, SUCLA2, TGM5, RER1, ZNF341, NOX5, GRB14, GUCY2D,
LEPR, CHN1, OR2F2, FRG1, AFF3, VPS52, DRD1, CYTIP, H2BC14, DEPP1, EXOC1, KLHL25, RAB18, APH1B, RBM26, ZC3H12A, VPS28, ANKRD7, NELFB, MDH1B, G2E3, GOLT1B, SWI5, KPNA4, CHCHD7,
TFB2M, UQCRQ, GYPC, TREH, KLHL28, RNF168, PRRG1, PAGR1, NCOA2, RBM42, FOSB, PKIA, ITGAX, KCNJ2, XRRA1, GADD45GIP1, TREX2, ADPGK, RWDD1, CABYR, DCUN1D2, RSU1, IRF2BPL, RAB2B, DUSP22,
TSHZ1, UBL4A, COL22A1, GCC2, BRMS1, TBC1D10C, SACK1F, PLA2G2E, ZNF664, DHRS4, AKR1B10, BTN3A2, B4GALT6, FANCD2, RGS8, SFMBT1, PRSS23, MDH2, PCED1B, NUTM1, ZNF3, WNT2B, CPNE5, OOEP, UBXN4,
DQX1, CAV1, RPS6KA1, KHSRP, PYGO1, SYT8, STAMBP, NRN1, ACTN1, SMC1B, ALKBH4, RNF103, HSPE1-MOB4, PAK4, INTS11, EXOC3, PYURF, ZNF630, FN3K, NICN1, ZNF334, DSTN, PAK6, COQ2, TRIM7,
SDK1, PSMB9, PHF20, TDRD1, ZNF160, FAM177B, CHAMP1, DNASE2, PEX14, CRYBG1, HIVEP1, PINK1, DDX47, DUSP7, TMEM38A, POC1A, NIBAN3, ZSCAN18, THAP2, CCNG2, CCR7, HOOK1, CST3, SCARB1, KCNIP3,
SLC26A6, DCAF17, ATP6V1G1, ADCYAP1, SP100, ARSG, ZNF787, PTBP1, GLRX3, HMCN1, TMEM150B, FSBP, FBXO44, SEC11A, STK11, INO80B, ME2, HACD3, MMD2, MMACHC, MSANTD4, DCAF11, SERPINE1, PSMG4, KLHL27,
TNS3, CEP85, NUP62CL, LRP12, PPP1R13B, CDC123, MKKS, ABCB8, SEMA4D, C2orf81, SF3A2, SGMS1, GINS1, TRAJ44, EVI2A, UBR5, GLIPR1, TRIM39, LDLRAD1, TEX12, ZNF510, SLC35B1, C5orf52, CLK1, NIPSNAP3B,
IL1R1, AGT, SYNPO, CPT1A, SHLD1, MORN4, LSM10, FZD5, CLDND1, HLA-A, ZHX1, SSR3, MTG2, PDCD6, FAM162B, PTPRO, PHAX, KCTD14, DCLRE1C, ADCY10, BCL2L1, MAP2K6, GAS2, MZT1, MANEAL,
ITFG2, TRPT1, TP63, PLEKHH2, LINC02914, MAP2K2, BUB1B, BRD4, SLC1A4, AKR1B1, NEK6, THAP7, RPL13A, CORO2B, LYZL2, AMZ2, STAU1, C2orf69, SCGB3A2, RFC4, APIP, NANP, OPRD1, FOXN4, PRDX6,
RPP25L, ATP5PD, PRDM1, RRM2B, GSE1, FICD, ASNSD1, CIAO1, TLL1, NUP62, VCAM1, BCL11A, PHRF1, KCNAB2, HUWE1, ARRDC1, FAM110C, MIA3, PAQR3, CDK17, MLPH, ERO1B, PARP1, PLK4, EIF4B,
MTDH, MAOB, GUSB, FBLN1, NAPG, ZNF620, AGPAT2, KDM4C, RPAP2, MOSMO, SYNE2, EYA1, IL17RA, PTOV1, FBXO36, SYN2, GNE, DIS3L, ARHGEF28, BLMH, EAPP, KRT7, UXT, BRINP3, VASP,
C14orf93, KCNA6, CLNK, SEPTIN2, DCTPP1, UNC13A, HOXB13, PPP1R12A, RPH3AL, PRRC1, GADD45G, TEX47, CNNM1, NAA15, RAD51AP2, LZTS1, ADCY7, RASL10B, CLMP, METTL27, GPN3, PTPN21, LEFTY2, TGFB2, AGO3,
CPNE9, B3GALT4, FHDC1, HAGHL, DCLRE1B, RIPK2, CCDC177, NSUN7, ANKRD13C-DT, AXIN2, SLC9A8, IMMT, PPP3CC, FCSK, CDH10, COX15, ZMYM1, ACKR3, ASPNAT, EHBP1, OSR2, FOXP3, TOP3A, TMEM216, BLCAP,
ACSM3, MAP3K20, GOLPH3, IGKV3OR2-268, GNPTG, TLN2, CAMKMT, ZC4H2, NSG2, FIGN, KBTBD3, CDK11B, MRPS24, DBP, ESPNL, RPP21, NOP2, SLMAP, NCOA4, GLB1L, TMCO1, TPM4, ZNF532, GRIK3, EIF3J,
PIGO, HEXD, NDUFB1, ZNF707, SOX9, TTBK1, MPC1, IGKV1-27, SPA17, KRABD5, HBP1, PHLDB2, GPRIN2, RRP7A, ESYT1, LRATD1, EVA1C, CFAP43, ANKRD2, FARP2, DHDH, UPF3A, ABCD2, PAPOLB, NDUFA5,
PARD3, IGLV4-60, KLK9, ARHGAP24, CDKL1, ITGB4, METTL8, RNF169, FLOT1, ADD1, ECD, LRRC27, SNX8, GSTZ1, BICD1, FDFT1, C2CD2L, ACP2, NEMP1, MEF2A, SGO1, FOCAD, PEX11A, CRLF1, PDK2,
BAG3, SLC17A6, JADE1, UBE2K, GPRC5A, ARHGAP10, ALDH4A1, ZSWIM3, VARS2, SUDS3, RPE, FAM13C, ZNF804A, D2HGDH, TSPAN10, NDUFB6, EFCAB11, WDR53, ATP6V0A1, RPGRIP1, CX3CR1, GGCX, C17orf75, XXYLT1, HMG20A,
PJA1, DROSHA, KREMEN2, CD70, TFF3, ASH2L, RBM48, BBOX1, AUP1, ITGA10, CMTR2, AZIN2, RNF113A, ZSCAN26, MTFR2, TRAPPC3L, DDOST, SERINC1, ZNF41, RAB3GAP2, ZSCAN29, GIPC1, REEP2, DHRS13, PIGK,
ZNF397, WDFY2, ZNF17, PPIP5K2, DAGLA, UFSP1, STX5, UQCC5, COLGALT1, CCDC78, HTATSF1, CACFD1, GLUD1, CYB561, ZNF780B, RBM14, LMCD1, DNAAF19, GID4, TMUB2, CDK3, SMUG1, CYTH2, RABL2B, NME1,
B4GALNT1, PHLDA1, GOLGA7B, UBE2O, MRPS15, PCK1, SLC4A8, GSTO2, NGRN, EMC7, EIF5, VTN, SUPT7L, MIP, COG1, RPL4, ATP6V1G2-DDX39B, AP3M1, ZNF84, STOX1, MAEA, RNF145, TMEM184A, SNRPD1, OR2T8,
ATP13A1, DIP2C, FLT1, WIF1, C19orf81, CPNE8, COXFA4L2, GPSM2, ATP5F1A, NUDCD2, DDB1, DENND5A, KRABD2, SF3A1, FAM78B, ARC, MBIP, CKAP2L, SLPI, PRICKLE1, VANGL1, ARPIN-AP3S2, ACAT2, WDR93, KRT10-AS1,
CIAO2A, RABEPK, MCM6, FTSJ3, SEMA4B, SPRR1B, PEX3, MRPL11, FSD1, FIGNL1, MRPL20, TBCEL, NCAPG, CNIH4, PDCD7, CD27, GAMT, TTF2, SEC23A, RHBDL2, SPIN4, EIF3F, CARS1, PIP5K1A, DUSP23,
ATG3, ZNF576, ARPP21, MPLKIP, SIAE, NAGK, MT1X, BTD, C5orf15, RO60, PPP2R2A, TBC1D32, SENP1, SLC25A11, MCPH1, SPAG9, SELENOP, TOMM20, C1orf159, ATG9A, DRC4, WASF3, TLR7, TGFBR1, NMI,
ATP13A4, TM4SF1, RPP38, P2RX4, TCEANC, INTS3, IFRD1, RAMP1, MRPL3, PNMA1, NXPE3, MOB3C, PSMB7, EYA3, MSH6, NRXN2, GLOD4, DUS2, SEPHS1, FUT5, CCL5, SLC12A6, RECQL, ATP5MK, NRBP2,
USP19, CCIN, HRAS, YTHDC1, APLN, ZNF304, NDUFAF1, INTS12, RNF126, HOXA7, GATB, ILF2, NOAZFP, PSMD6, PRRG4, FAM218A, NPAS3, NECAB2, LHFPL7, GPR85, ATP5PF, CTNS, CRACDL, FAM161A, RPL35A,
NACA2, RPL13, RNF167, TARS3, FANCA, RPRD1B, TERF2, RSPO2, APCDD1L, SERGEF, KLHL11, PLEKHD1, PRKD3, ORC3, PAPOLA, SMIM9, TLE5, TSPAN14, APPL1, HOXA9, HIPK4, CDKL2, PARP6, UPP1, TAP2,
RMDN3, KLHL18, RIBC1, TRAJ3, CLIC1, MAN1B1, C3orf52, PTPN13, RAB25, SLC38A2, AKAP13, CREBBP, SRP19, CAMK1G, P4HTM, MTHFD1L, HMBS, NUDT5, TMEM130, PFKFB3, ITIH1, VCPIP1, NCAPG2, TRMT10A, ARHGEF18,
PRPF39, CNFN, NDUFS5, KAT6A, IRAG2, UBAP1, ECI2, ASTL, GPR21, ABHD17C, SUPT20H, CRABP2, TMCO6, RPL14, NEU1, SLC35F1, PARP12, ASB18, DNAAF9, RPP14, UBXN10, HDDC2, MEMO1, NSMCE4A, SEPTIN12,
NUMBL, HS1BP3, ERGIC1, PPM1J, ZNF776, SLC49A4, MT-CYB, SLC29A1, PFKFB4, HDX, HEY1, TMEM203, ZNF800, UNKL, HNRNPK, RXFP4, DAGLB, FKBP3, DPY30, CASP6, GRAMD2B, MRPL42, DNAJC27, TMEM64, EMD,
PKNOX1, NDUFB9, CCDC106, HTR1D, UBE2E1, KIAA1328, PRKAB2, TRIM17, IFIT1, DTNA, TMEM273, C1QTNF9, PROSER3, IDH3G, TAF10, TANC1, TRPS1, NIBAN2, KCNJ8, TARBP2, CUL4B, ZC3H11A, ZNF692, ATG12, CTC1,
ZNF281, MVP, PHLDA2, COL18A1, PM20D1, SYF2, ANGPTL4, TRPC4AP, FNIP2, U2SURP, TAPBP, SMAD2, IFT57, PMP22, PIGT, EPDR1, ITGBL1, CRLF3, NUP54, EMC2, NUDC, ZIC2, BRI3BP, TMEM62, NPRL2,
RIN2, PRPF31, DCUN1D1, ZMYND12, SORBS3, ZNF219, CSTPP1, YTHDF2, MYPOP, CGREF1, BAX, MBD3L1, ATP6V1D, MRPL43, CCK, MFN2, RAP2A, GPM6A, PLCL2, FGF18, THADA, PTPRE, TRIB1, FBXO4, TNFRSF17,
ACADSB, UHRF2, SPATA6L, H1-3, GPM6B, TM9SF1, BLNK, SLCO2B1, TPCN1, DVL3, C4orf54, TPCN2, IQCC, DUX4, ATXN1L, AGBL2, SNRPA1, TTLL3, PADI3, NUP188, NFKBIL1, ST8SIA6, LTBR, CMPK2, ATOSB,
ETV6, PITPNA, REXO2, BBS1, GFI1, DHPS, BAIAP2L2, DGCR6L, LAPTM5, TMED10, C17orf67, TM9SF2, DNAAF2, TMEM213, TP53TG5, SNAPC1, WT1, CYP3A43, ELAVL1, FXR1, HSD11B2, IGF2BP2, MLF1, DDAH1, FUBP1,
MED31, LYVE1, ADRB1, MRPS35, TECPR1, ARMCX5, AASDH, SEC61B, TAS1R1, YJEFN3, XPOT, TMEM171, ICAM5, NDUFAF3, INO80C, TAS2R1, IL13RA1, METTL17, SZT2, ARHGEF19, HSDL1, WDR46, SPATA17, GPAT4, ZNF782,
SRM, TCF12, WRNIP1, SMYD5, DTX3, CAND1, LRRC25, RNF166, PON2, ZNF821, NAT16, HLA-DQA1, SUSD5, BEND6, BAALC, PIP4K2A, CAMK2D, SOX10, THOC7, ARL8B, PBK, NDUFA6, SLC7A6, ZNF470, CDK14,
RGS12, SORBS1, LCMT1, PNPLA3, DHX29, C18orf21, KDM3B, ABAT, UNC119B, ZNF234, MRPS28, SLC38A5, TMEM131, PNPLA7, RAB2A, ENY2, PABPC1, TBX20, PXMP4, KIAA0513, ZNF805, TBX10, GRIN2A, CCBE1, RAD1,
ADAMTS2, CCHCR1, KLHL30, CTNNA1, USP18, CDK19, DNAJC19, PTPRK, TAF8, COMMD2, DCAF6, TNIK, NHEJ1, CPPED1, MED13, CDK5R1, PABIR1, CTDSPL2, MSANTD3, COPS7A, RND1, ATP6V0D1, POLR2B, ZNF225, MRPL55,
UBE2S, SHC3, BNIP2, HMMR, KNTC1, COA5, SPSB3, CARD8, EDC3, PRDX2, HNRNPUL1, SEC61A1, CDKN2C, RAP1A, ENO4, TSR2, CEND1, ZNF781, CEACAM21, EZR, NEURL1, ZUP1, CREG1, NIT1, MLF2,
AP1M2, PPEF2, RASD2, ZFYVE9, LETM2, RRP36, FAM50A, MTHFR, MTCL2, TCHP, NBPF1, LILRB4, DPP8, PAG1, SLC25A51, PHAF1, DNAJC25, AIP, MCM3, ADCY9, DYNLRB1, CNP, TAGLN, PAXX, H4C1,
ZNF141, CTCFL, NLGN1, TGM2, TMEM221, TSPYL1, FAM114A1, RAPGEF4, SLC4A4, SSH1, HSPA12B, TBC1D8B, TNNT1, ARHGEF15, BRPF1, RTN3, EMSY, CKS1B, NISCH, PACSIN2, SDR39U1, TMPPE, DUS3L, FLT3LG, SETDB1,
POU5F2, GORAB, GNAI3, XYLB, AOPEP, CCDC7, ARV1, NAF1, USP48, RNF11, ASAH1, GBX2, RLIM, HMGA2, TRIM71, HNRNPA3, TBX6, FIS1, PIH1D2, VPS18, FOXN2, HACE1, DHX8, NCOA1, GSC,
DNAJB11, SNCG, C9orf72, NAMPT, POLR3F, TRIO, IL15, RASSF3, ZNF91, SPATA33, ADGRF4, PLAA, PKP4, NONO, MIMS1, FKBP15, COMMD7, TMEM45B, CBLB, CDKN3, SS18L1, DCTN3, ACAP2, SYCE1L, PUS1,
TLR4, PKDCC, NIPA2, NT5C2, BIN2, FAM110D, SCRN3, RIPK1, ATP1B3, SS18, IQUB, ST3GAL5, TMEM14A, BARD1, GOT2, AP1S1, PKP3, IGLV7-46, TNIP2, PBX3, KPNA5, NIPSNAP1, JMY, TIMM21, EEIG2,
MGAT3, BRD9, MRPL18, STARD7, SFXN1, ASPSCR1, NME2, CXCL11, OXGR1, PHF21A, NPC1, STBD1, OGT, API5, ANKFY1, NDST1, SLC16A4, DYNC1LI2, INCENP, ETV7, NYX, NFATC1, SMPD2, SPRTN, ATP2C1,
CDCA7, OLFML1, HNRNPR, RAB3IP, ATP9B, TRAJ50, SENP7, RETSAT, C10orf90, TBC1D12, NEK5, FBXW4, NUDCD3, WDR89, DEK, NIF3L1, SNAI3, LOC645967, ELP6, TRA2B, EBF1, BCS1L, ISL1, RPL23A, E4F1,
CDCA3, TMX1, ABHD15, NTRK1, TMEM218, PDIA2, R3HDM4, UNC93B1, KRT6A, ZNF283, ZNF547, RNF149, SMARCC2, ADAMTS19, HOXA10, AR, LIMK1, POLR2G, B3GNT5, BPTF, SPDEF, ATP13A3, SYNC, YAF2, TSGA13,
EVC, CZIB, TMEM53, FBXO17, MLLT11, SOCS2, CTSS, BACH1, H2BC26, PLXNA1, STAP2, PSMD4, CCNB2, TAL2, IYD, EPAS1, TEAD4, ATG101, IGKV3-20, MON1B, TTC22, CDK7, AP4B1, RNFT2, FSD2,
CYFIP1, TIMM23, PLEK2, THOC1, SNIP1, CASZ1, PMAIP1, CDK9, CPSF6, FMNL2, PSMG1, ESPL1, TBCCD1, HECTD1, ANAPC15, XPO7, GPATCH11, CCT7, PIAS1, CYBC1, UTP4, TMC6, TMPRSS3, SCRT2, SCAF4,
PIDD1, NRG4, PRDM15, LHFPL3, RPS19BP1, TLNRD1, SF3B2, CIMIP5, ADGRB2, TSPEAR, CACNA1A, TMEM232, ANKS1A, EN1, SCAND3, SRSF10, SIM2, SCCPDH, MCTP1, TRAJ23, ACP6, CALM3, FAAP24, MIDEAS, MAML1,
DOCK7, PAICS, CAPN3, ALDOB, MUSK, ERCC4, MKI67, ZNF197, MRPL40, TRIM6, CISD1, PTPN12, YEATS2, HEBP2, LRRC56, METTL5, BCAN, IAH1, RBMX, IRF2, SKA3, ZNF195, RNF222, MARS2, SPRED2,
INSIG1, H2AC21, TIMM50, SFTPA2, ZNF507, MTHFD1, ZNF488, CLDN24, DENND4A, FAM81A, RPAP1, LPL, SCP2, SLC25A12, MC1R, SNRNP40, ZNF609, MPP3, DDX43, FRYL, ZKSCAN2, LZTR1, NPM3, UNC50, HYCC1,
LAS1L, GNB4, SYT12, ARFIP2, HES1, RBL2, CITED1, UBFD1, VAT1L, MAP4K1, SIKE1, SLC4A7, MCTS1, IRF3, USP7, AGR2, ARHGEF38, STYXL1, EFCAB10, RBM23, GPATCH2L, ZNF611, NFAT5, CHTF8, SDAD1,
NEURL1B, AHRR, TRAK2, PPP2R5C, PAEP, CENPK, NKX6-3, TRMT61A, ATOH1, MS4A4A, MAP3K11, WNT10A, CDC42SE1, IL10, MRPL50, C6orf62, AP3M2, COXFA4L3, METTL23, ZNF600, CALML5, LMNA, HTR5A, VXN, SLC18A2,
UTP11, EPOR, NQO1, PAN2, SPRED1, LIN37, SMS, GIGYF2, ATP6AP1L, USP36, GET1, FZD6, CCNJ, PDCD5, CXorf38, SIK2, ITPRID1, PPP1R13L, ERBIN, ABCC3, EMP3, KIRREL3, SDHAF3, TCTA, ELANE,
CST5, PKP2, SGPL1, LGALS1, BPNT2, COL5A1, SLC7A5, SNX16, COMMD9, RPP40, TADA3, MAP3K4, BBS10, SH3BP1, TRIM37, CIAO3, TEFM, MGMT, HTD2, KDM6B, NPAT, TOMM40, PAFAH2, ABRAXAS2, HIPK3,
ZNF257, NEMF, ZNF839, TINCR, ZNF682, OBSCN, HNRNPUL2, BTLA, APOL2, SLC26A5, CDK1, MRPL51, TCF7L2, KLHL9, ADNP2, CD34, ZNF608, CERS4, RRAGC, KLF11, GPR83, SLC9C1, TIPARP, AP1AR, OXCT1,
PHB2, EGR4, VPS13C, SLC18B1, HIGD1A, GBP1, IFT70B, ECM1, KANTR, TONSL, SSTR1, ELOVL2, CADM4, RSF1, PSCA, H2AZ1, KLC2, STK24, ZNF440, SPMIP5, DUSP11, LNX2, OTUD1, TMEM44, IL2RB,
SLC25A38, CCDC38, CD63, TMEM271, TMEM208, CAPRIN1, TOMM20L, RPP30, CHP1, NCF4, APC, RUNDC1, KCNC3, MYO1E, PQBP1, TESK1, RNF7, MSH2, POLR3D, TM2D3, FUT3, DHX15, OSBPL3, ABTB1, ZNF672,
GMFG, PLCB4, DSCC1, ADAM11, GATC, ZNF407, TMED7, MBNL2, SYNGR3, HPS6, TNRC6B, ZNF14, S100A16, ARHGAP18, FOLR2, MSI2, RPL30, TWNK, SYNJ2BP, VWA1, SLC35F3, PTGES3, CEP55, EYA4, ELL,
BCCIP, VLDLR, MRPS26, SPNS1, C2CD4A, BOP1, CPSF7, RGL1, ZFP28, ANKRD23, GORASP2, BNIP5, TMEM91, TMEM70, VEPH1, VPS37C, NSA2, VAX2, SPAM1, PRRC2B, MKRN3, TXNRD1, MRM2, RPL7L1, MTPN,
DNAJB4, RIOK3, PDZK1IP1, STX4, TSFM, KCNH2, SPCS3, KIRREL2, PPOX, ZCCHC8, RABGGTA, DEAF1, TTC27, HENMT1, DNMT1, GSPT1, ELP2, KLF13, ASB1, ZNF512B, MEGF9, STX18, MFSD6, NOP10, RBPMS,
ALYREF, TMTC2, PSG2, STAT6, NR4A1, NFE2L1, NDUFS3, OSGEPL1, DUSP14, INA, PDCL3, SP2, ZSCAN22, ASAH2B, ARHGAP21, MYO9B, TRMT9B, SHPK, NBEAL2, TCOF1, ZNF302, HNRNPC, CIP2A, MLEC, TRPM7,
SH2D6, MCM5, SLC45A4, CATSPERQ, HR, IGLV5-37, ANAPC16, ITGA9, ZNF562, CNTD1, SLC25A2, LAMTOR5, PXDC1, ZNF518A, STRAP, MDGA1, CORO6, MGAT1, MBLAC2, NUGGC, SSPN, SMIM39, CCDC28A, SMARCD2, SERP1,
NCK1, DISP2, LRRCC1, NAT8, NALCN, METTL25, PRNP, DMPK, EFHC1, IGLV3-16, FRA10AC1, DOK1, SPAG8, EYS, CD99L2, BMP8B, TMEM254, H3-4, TRGJP, DCAF15, UTP25, SLC6A19, PDE11A, DLAT, CYP4F3,
MT2A, ACTG1, FAM120C, RMND5B, EEF1G, ADAMTS9, ADNP, DGKH, CBLC, RNPEPL1, EEF2K, CIRBP, INPP5K, C1D, ERLEC1, TOM1L2, CD247, FAM76B, DIS3L2, ADCK2, RTL10, APC2, CREB3, N4BP2L2, MC4R,
FOXA1, SPINDOC, PFKFB1, ACD, CRACD, MRPL38, YY1AP1, SRD5A3, TMEM185B, HTR1E, CHMP5, MTMR7, EEF2, LASP1NB, DAP3, SLA, CHFR, ERRFI1, ANKRD44, KRTDAP, AP5B1, FOXJ1, MYOM3, MGAT4A, STT3A,
ZNF860, RET, RPL27, HS6ST3, GCK, DKFZp434P228, JAG2, GRIFIN, CD163L1, USP44, ADCK5, HNRNPM, RAB3B, ATRX, ZBTB20, MEN1, MT-ND4, UBA5, LHB, TYW2, HDAC7, PRKCH, SEH1L, CLASRP, PLD1,
TRAJ47, OMA1, EGLN2, PGBD3, MRPS31, ATP6V1G3, OBSL1, WDR45, CCDC71, P2RY6, TRDN, BLOC1S2, MRPL58, TANGO6, TXN2, NIPSNAP2, ARF4, VPS37D, PCDH20, ZNF35, MAN1A2, LGALS2, KAT2B, JDP2, DCAF16,
RPUSD3, ORMDL1, OSBP, ILRUN, GUCA2A, CLIP1, SLC25A39, ZNF148, FSTL4, CCDC66, SPAG1, IRF5, WDR43, ATAD1, EWSR1, RPS6KB1, EPHA5, ERCC3, ENTPD6, AGA, USP49, ACBD3, SDHAF1, FBXO32, AJM1,
SERPINB5, BST2, RASD1, ANKMY2, SLC29A2, POLD1, CCNYL1, GCDH, RNF34, ZNF644, KLHL20, TINAGL1, STAT1, PDAP1, GSTK1, DGKQ, PPID, MLST8, ABCC1, TIGD5, MARCHF6, ANKRD28, RAB11FIP5, SH3D19, LSS,
RPS26, RUFY4, KITLG, SLC2A1, TGIF1, IKZF2, NFS1, KHDRBS1, BCAT1, C11orf52, TTI2, BRCA2, BCL2, ANO5, CBFA2T3, TOR1B, STXBP5, PDZD8, PLIN1, NOM1, CIAO2B, PAFAH1B1, IFI27L1, VPS13D, CREG2,
NPHP1, ATPSCKMT, KMT2E, COXFA4, DNAH12, TTL, SPOPL, PPP3CA, PHGDH, SOCS4, DDIT3, BNC1, NANOS3, ANKRD31, TIGD3, RAB4B, CKB, MYDGF, SLC25A37, PIMREG, CCL4, MIR9-1HG, LDB2, CMTR1, PCBP1,
GALR3, MEIOB, FMO4, ODR4, TNS1, ELSPBP1, TULP4, FBXO10, CPT1C, ABCE1, WAC, SLC41A1, CNKSR1, RSRP1, SELENOH, TUBA1B, FOXA3, SLC6A14, ZMYND8, HIGD2B, TBCD, KCMF1, DDX6, ITSN2, CLSTN1,
UBN2, FSTL3, CYB561D2, MARK2, NDUFB8, HGS, HSPA13, ASCC1, ASCC3, SLC5A6, RPSA, HNRNPU, COQ8B, CTSA, NAP1L1, LXN, SNAP47, GM2A, TOX, CDCA2, NANS, MTERF1, AK3, TNFAIP3, GP2,
TMEM181, EN2, ZNF250, DZANK1, FHIP1A, ZFPL1, ATP5F1C, TSC2, SGK1, EXOC4, AP1G1, CLIP4, RTF2, NDST2, DDHD2, ABCA3, UCK1, PYGL, PBX2, ZNF140, NDUFA2, TLE1, STARD3, MORC2, SAXO2,
GBP4, LYPLAL1, EIF2S1, EPHB1, GADD45B, MICALL2, TMED5, RGS6, MYO1C, RNF208, GAD1, CENPS, SAMTOR, PRMT1, CDK5RAP3, METTL9, CENPU, SEC63, CACUL1, SMURF2, GRHL2, ROGDI, PDCD6IP, TBKBP1, TTC38,
LRRC32, COL20A1, LSM2, VAV3, CEP170B, NAA20, RFX1, RCAN3, RADIL, RPS4Y1, RP2, TSLIG1, NUP35, LGR5, PEX11B, EMC3, SMAGP, LCA5, PAK1IP1, ZNF770, UBE3B, AGMO, SLC22A5, SYN1, FAM135A,
PSD3, UCHL3, SAP30BP, GTPBP2, OXLD1, MINK1, HEATR5A, DCPS, HNRNPLL, CBY1, SCARF1, NKIRAS2, CLN5, CFAP92, RPGR, TMEM132C, HLA-F, TEKT2, MAMDC4, DNAJC10, WIPI2, ANAPC5, EIF4A2, PTPRH, SLC20A2,
GNG12, ZNF20, MATCAP1, B3GNT2, AP1S3, CD55, STX2, CSTB, CCDC89, GJC3, TK2, SCIN, DZIP1, MFSD1, CAPN13, ABHD14B, MBL2, PYCR3, SNAPC2, CRCT1, SAYSD1, MARCKSL1, SNAPIN, ATP8A1, PLD6,
CRHR2, WWC1, SKIL, IGKV4-1, RIOX1, CNIH3, SHISA2, MILR1, PTRH1, KCNC2, ZSCAN5A, ZNF331, MAPKAP1, CRYGN, FANCM, PSMA4, NRP2, PLCL1, MTCH1, YME1L1, MTF2, CALHM2, KCNE2, MACROD2, HECW1,
TST, ADM2, NAB2, TRIP12, PLA2R1, ADRA2B, KLHL26, HOXA13, MBP, MGME1, METTL4, SC5D, CDKN1A, DDX52, UFD1, DEGS1, ZNF396, FGD1, SEZ6, ALDH7A1, TRAF6, CELF6, ARL1, RAB40C, NENF,
TTC39C, RPL23, PCID2, ARHGEF39, SLC45A2, FAM3C, RAMP2, TEX14, PDE3B, VAMP1, YIPF5, CTNND2, CLCN6, SLC51A, TSPAN15, OLIG1, MTRF1L, SOX5, CYP24A1, NREP, ACTR3C, ARID5B, PHGR1, MID1, PLXNA2,
SLC35F5, RPL37, RAB29, ZNF19, STC2, INIP, IGSF23, RTL8C, TRAJ49, CWF19L1, FAM234A, TEC, RNF224, RCC2, FAM161B, MCEE, SPATA46, DHX9, FAM110A, ZNF296, PDIA4, GRAMD1B, SPIN2B, MRNIP, PRAC1,
ACBD4, PRR18, ARHGAP32, CNPY4, MRM3, ZBTB49, PUSL1, ITGB8, CEP72, FAM120B, KATNB1, RAET1G, KLK8, ECE2, WBP1L, PA2G4, KRTAP4-9, PRSS46P, SMIM14, PGAP4, KDM7A, UGDH, PSAT1, MMS22L, PPM1G,
SLBP, OPTN, PRDM2, SIGIRR, CUL3, NECAP2, NUDT15, EHF, YRDC, SH2B3, GTF2H5, WFDC3, RIPOR1, CAPN12, USP33, LRRC24, SAMD4A, GDNF, SLC20A1, CIT, METTL18, COQ10B, INO80E, MZT2A, HOGA1,
COPS7B, DCN, SAMD14, FRAT2, DHX33, RGS9, PTRH2, BTAF1, SYNCRIP, GPR146, MAU2, WDR36, MEX3B, ANXA3, LRRC59, POGK, CDC14B, ITIH2, SMC4, NUBP2, KIF2C, ITPR3, BOC, ADPRM, KRCC1
